# Etv6 (ets variant 6) (part 4 of 4)

Organism: Mus musculus
Source: TFLink, small- and large-scale evidence

Targets, continued:
Sh3glb1, Sh3glb2, Sh3pxd2a, Sh3rf1, Sh3rf3, Sh3tc1, Sh3yl1, Shank1, Shank2, Shank3, Sharpin, Shb, Shc1, Shc3, Shc4, Shcbp1, Shcbp1l, Shd, Shf, Shfl, Shisa2, Shisa3, Shisa4, Shisa5, Shisa7,
Shisal2a, Shkbp1, Shld1, Shld2, Shmt1, Shmt2, Shoc2, Shox2, Shpk, Shprh, Shq1, Shroom1, Shroom3, Siae, Siah1a, Siah1b, Sidt2, Sigirr, Siglec15, Sigmar1, Sik1, Sik2, Sik3, Sike1, Sim1,
Simc1, Sin3a, Sin3b, Sinhcaf, Sipa1, Sipa1l1, Sipa1l3, Sir2l1, Siral2, Sirpa, Sirt1, Sirt2, Sirt3, Sirt4, Sirt6, Sirt7, Sit1, Siva1, Six1, Six2, Six3, Six4, Six5, Six6, Ska1,
Ska2, Ska3, Skap1, Skap2, Ski, Skic2, Skic3, Skic8, Skil, Skp1, Skp2, Sla, Slain1, Slain2, Slamf1, Slbp, Slc10a3, Slc10a7, Slc11a1, Slc11a2, Slc12a2, Slc12a3, Slc12a4, Slc12a5, Slc12a6,
Slc12a7, Slc12a9, Slc13a4, Slc14a1, Slc15a4, Slc16a1, Slc16a10, Slc16a13, Slc16a14, Slc16a3, Slc16a6, Slc16a8, Slc17a5, Slc17a7, Slc19a1, Slc19a2, Slc1a1, Slc1a2, Slc1a4, Slc1a5, Slc1a6, Slc20a1, Slc20a2, Slc22a12, Slc22a15,
Slc22a16, Slc22a17, Slc22a20, Slc22a23, Slc22a4, Slc22a5, Slc23a2, Slc23a3, Slc23a4, Slc24a2, Slc24a3, Slc24a4, Slc25a1, Slc25a10, Slc25a11, Slc25a12, Slc25a14, Slc25a15, Slc25a16, Slc25a17, Slc25a19, Slc25a20, Slc25a22, Slc25a23, Slc25a24,
Slc25a25, Slc25a26, Slc25a27, Slc25a28, Slc25a29, Slc25a3, Slc25a30, Slc25a31, Slc25a32, Slc25a36, Slc25a38, Slc25a39, Slc25a4, Slc25a40, Slc25a42, Slc25a44, Slc25a46, Slc25a48, Slc25a5, Slc25a51, Slc25a53, Slc25a54, Slc26a11, Slc26a2, Slc26a5,
Slc26a6, Slc27a2, Slc27a3, Slc27a4, Slc29a1, Slc29a2, Slc29a3, Slc29a4, Slc2a1, Slc2a10, Slc2a12, Slc2a13, Slc2a3, Slc2a4, Slc2a5, Slc2a6, Slc2a8, Slc2a9, Slc30a1, Slc30a2, Slc30a3, Slc30a4, Slc30a5, Slc30a6, Slc30a7,
Slc30a9, Slc31a1, Slc31a2, Slc32a1, Slc33a1, Slc33a2, Slc35a1, Slc35a2, Slc35a3, Slc35a4, Slc35a5, Slc35b1, Slc35b2, Slc35b3, Slc35b4, Slc35c1, Slc35d1, Slc35d2, Slc35d3, Slc35e1, Slc35e2, Slc35e3, Slc35f5, Slc35f6, Slc35g1,
Slc35h1, Slc36a1, Slc37a1, Slc37a2, Slc37a3, Slc37a4, Slc38a1, Slc38a10, Slc38a12, Slc38a2, Slc38a3, Slc38a6, Slc38a8, Slc38a9, Slc39a1, Slc39a10, Slc39a11, Slc39a13, Slc39a14, Slc39a3, Slc39a4, Slc39a6, Slc39a7, Slc39a9, Slc3a2,
Slc40a1, Slc41a1, Slc41a2, Slc41a3, Slc43a1, Slc43a2, Slc43a3, Slc44a1, Slc44a2, Slc44a3, Slc44a4, Slc44a5, Slc45a1, Slc45a3, Slc45a4, Slc46a3, Slc47a1, Slc47a2, Slc48a1, Slc49a3, Slc49a4, Slc4a1ap, Slc4a2, Slc4a4, Slc4a7,
Slc4a8, Slc50a1, Slc52a2, Slc52a3, Slc5a11, Slc5a3, Slc5a5, Slc5a6, Slc5a8, Slc60a1, Slc60a2b, Slc61a1, Slc66a1, Slc66a2, Slc66a3, Slc67a1, Slc67a2, Slc68a1, Slc68a2, Slc6a15, Slc6a16, Slc6a17, Slc6a20a, Slc6a21, Slc6a3,
Slc6a4, Slc6a6, Slc6a7, Slc6a9, Slc71a2, Slc72a1, Slc75a1, Slc7a1, Slc7a10, Slc7a11, Slc7a5, Slc7a6, Slc7a6os, Slc7a7, Slc7a8, Slc8b1, Slc9a1, Slc9a2, Slc9a5, Slc9a6, Slc9a7, Slc9a8, Slc9a9, Slc9b2, Slc9d1,
Slco3a1, Slco4a1, Slco5a1, Slf1, Slf2, Slfn2, Slfn3, Slfn9, Slirp, Slit2, Slitrk5, Slk, Slmap, Slpi, Sltm, Slu7, Slx1b, Slx4, Slx4ip, Slx9, Smad2, Smad3, Smad4, Smad5, Smad6,
Smad7, Smagp, Smap1, Smap2, Smarca4, Smarca5, Smarcal1, Smarcb1, Smarcc1, Smarcc2, Smarcd1, Smarcd2, Smarcd3, Smarce1, Smc1a, Smc1b, Smc2, Smc3, Smc4, Smc5, Smc6, Smchd1, Smco2, Smcr8, Smdt1,
Smg1, Smg5, Smg6, Smg7, Smg8, Smg9, Smim1, Smim10l1, Smim10l2a, Smim11, Smim12, Smim13, Smim14, Smim17, Smim19, Smim24, Smim26, Smim29, Smim30, Smim33, Smim41, Smim5, Smim7, Smim8, Smn1,
Smndc1, Smo, Smoc2, Smox, Smpd1, Smpd2, Smpd3, Smpd4, Smpd5, Smpdl3a, Sms, Smtn, Smtnl2, Smu1, Smurf1, Smurf2, Smyd2, Smyd3, Smyd4, Smyd5, Snai1, Snai2, Snai3, Snap23, Snap29,
Snap47, Snapc1, Snapc2, Snapc3, Snapc4, Snapc5, Snapin, Sncaip, Sncb, Snd1, Sned1, Snf8, Snhg16, Snip1, Snn, Snorc, Snrk, Snrnp200, Snrnp25, Snrnp27, Snrnp35, Snrnp40, Snrnp48, Snrnp70, Snrpa,
Snrpa1, Snrpb, Snrpb2, Snrpc, Snrpd1, Snrpd2, Snrpd3, Snrpe, Snrpf, Snrpg, Sntb1, Sntb2, Sntg1, Snu13, Snupn, Snw1, Snx1, Snx10, Snx11, Snx12, Snx13, Snx14, Snx15, Snx17, Snx18,
Snx19, Snx2, Snx20, Snx21, Snx22, Snx24, Snx25, Snx27, Snx29, Snx3, Snx30, Snx32, Snx4, Snx5, Snx6, Snx7, Snx8, Snx9, Soat1, Soat2, Sobp, Socs1, Socs2, Socs3, Socs4,
Socs5, Socs6, Socs7, Sod1, Sod2, Son, Sorbs2, Sorbs3, Sorcs2, Sord, Sorl1, Sort1, Sos1, Sos2, Sowahc, Sox12, Sox13, Sox18, Sox6, Sox7, Sox8, Sp1, Sp110, Sp2, Sp3,
Sp4, Sp7, Spa17, Spaca1, Spaca6, Spaca7b, Spaca9, Spag1, Spag16, Spag4, Spag5, Spag6, Spag7, Spag8, Spag9, Spart, Spast, Spata1, Spata13, Spata17, Spata18, Spata2, Spata24, Spata2l, Spata3,
Spata33, Spata46, Spata6, Spata6l, Spata7, Spats1, Spats2, Spc24, Spc25, Spcs1, Spcs2, Spcs3, Spdl1, Spdya, Spdye4b, Specc1, Specc1l, Spef1, Speg, Spg11, Spg21, Spg7, Sphk1, Sphk2, Spi1,
Spice1, Spidr, Spin1, Spin4, Spindoc, Spink10, Spint1, Spint2, Spire2, Spn, Spns1, Spns2, Spns3, Spock1, Spock2, Spon1, Spop, Spopl, Spout1, Sppl2a, Sppl2b, Sppl3, Spr, Spred1, Spred2,
Spred3, Spring1, Sprtn, Spry1, Spry2, Spryd3, Spryd4, Spryd7, Spsb1, Spsb2, Spsb3, Spsb4, Spta1, Sptan1, Sptb, Sptbn1, Sptbn4, Sptlc1, Sptlc2, Sptssa, Spty2d1, Spx, Sqle, Sqstm1, Sra1,
Srbd1, Src, Srcap, Srcin1, Srd5a1, Srd5a3, Srebf1, Srebf2, Srek1ip1, Srf, Srfbp1, Srgap2, Srgap3, Srgn, Sri, Srl, Srm, Srms, Srp14, Srp19, Srp68, Srp72, Srp9, Srpk1, Srpk2,
Srpk3, Srpra, Srprb, Srr, Srrd, Srrm1, Srrm2, Srrm3, Srrm4, Srrt, Srsf1, Srsf10, Srsf11, Srsf2, Srsf3, Srsf4, Srsf5, Srsf6, Srsf7, Srsf9, Ss18, Ss18l1, Ss18l2, Ssb, Ssbp1,
Ssbp2, Ssbp3, Ssbp4, Ssc4d, Ssc5d, Ssh1, Ssh2, Ssh3, Ssmem1, Ssna1, Sspo, Ssr1, Ssr2, Ssr3, Ssr4, Ssrp1, Sst, Sstr2, Sstr5, Ssu72, Ssx2ip, St13, St3gal2, St3gal3, St3gal4,
St3gal5, St3gal6, St6gal1, St6gal2, St6galnac2, St6galnac3, St6galnac4, St6galnac6, St7, St7l, St8sia1, St8sia2, St8sia3, St8sia4, St8sia6, Stab1, Stab2, Stag1, Stag2, Stag3, Stam, Stam2, Stambp, Stambpl1, Stap2,
Stard10, Stard3, Stard3nl, Stard4, Stard5, Stard6, Stard7, Stard8, Stard9, Stat3, Stat5a, Stat5b, Stat6, Stau1, Stau2, Stc1, Stc2, Steap1, Steap3, Stil, Stim2, Stimate, Sting1, Stip1, Stk10,
Stk11, Stk11ip, Stk16, Stk17b, Stk24, Stk25, Stk26, Stk3, Stk31, Stk32a, Stk32c, Stk33, Stk35, Stk36, Stk38, Stk38l, Stk4, Stk40, Stkld1, Stmn1, Stn1, Stom, Stoml1, Stoml2, Ston1,
Ston2, Stox1, Stox2, Stpg1, Stpg2, Stpg4, Stra6, Strada, Stradb, Strap, Strbp, Strip1, Strip2, Strn3, Strn4, Stt3a, Stt3b, Stum, Stx11, Stx12, Stx16, Stx17, Stx18, Stx1a, Stx2,
Stx3, Stx4a, Stx5a, Stx6, Stx7, Stx8, Stxbp1, Stxbp2, Stxbp3, Stxbp4, Stxbp5, Stxbp6, Styx, Styxl1, Sub1, Sucla2, Suclg1, Suclg2, Suco, Suds3, Sufu, Sugct, Sugp1, Sugp2, Sugt1,
Sulf1, Sult2b1, Sumf1, Sumf2, Sumo1, Sumo2, Sumo3, Sun1, Sun2, Sun3, Suox, Supt16, Supt20, Supt3, Supt4a, Supt5, Supt6, Supt7l, Supv3l1, Surf1, Surf2, Surf4, Surf6, Susd3, Susd4,
Susd6, Suv39h1, Suv39h2, Suz12, Sv2a, Sv2b, Sv2c, Svbp, Svep1, Svil, Svip, Svop, Svopl, Swap70, Swi5, Swsap1, Swt1, Sybu, Syce1, Syce2, Syce3, Sycp1, Sycp2, Syde1, Syde2,
Syf2, Syk, Sympk, Syn1, Syn2, Syn3, Sync, Syncrip, Syndig1, Syne1, Syne2, Syne3, Syne4, Syngap1, Syngr1, Syngr2, Syngr4, Synj1, Synj2, Synj2bp, Synm, Synpo, Synrg, Sypl1, Sys1,
Syt1, Syt11, Syt12, Syt13, Syt14, Syt2, Syt3, Syt4, Syt5, Syt8, Sytl1, Syvn1, Szrd1, Szt2, T, Taar7b, Tab1, Tab2, Tab3, Tac1, Tacc1, Tacc3, Taco1, Tada1, Tada2a,
Tada2b, Tada3, Taf1, Taf10, Taf11, Taf12, Taf13, Taf15, Taf1a, Taf1b, Taf1c, Taf1d, Taf3, Taf4, Taf4b, Taf5, Taf5l, Taf6, Taf6l, Taf7, Taf8, Taf9, Tafa4, Tagap, Tagln,
Tagln2, Tal1, Tal2, Taldo1, Tamm41, Tanc1, Tanc2, Tango2, Tango6, Tank, Taok1, Taok2, Taok3, Tap1, Tap2, Tapbp, Tapt1, Tarbp1, Tarbp2, Tardbp, Tars1, Tars2, Tars3, Tas1r1, Tas1r2,
Tasor, Tasor2, Tasp1, Tatdn1, Tatdn2, Tatdn3, Tax1bp1, Tax1bp3, Taz, Tbc1d1, Tbc1d10a, Tbc1d10b, Tbc1d10c, Tbc1d13, Tbc1d14, Tbc1d15, Tbc1d16, Tbc1d17, Tbc1d19, Tbc1d2, Tbc1d20, Tbc1d22a, Tbc1d22b, Tbc1d23, Tbc1d24,
Tbc1d25, Tbc1d2b, Tbc1d31, Tbc1d32, Tbc1d4, Tbc1d5, Tbc1d7, Tbc1d8, Tbc1d9, Tbc1d9b, Tbca, Tbcb, Tbcc, Tbccd1, Tbcd, Tbce, Tbcel, Tbck, Tbk1, Tbkbp1, Tbl1x, Tbl1xr1, Tbl2, Tbl3, Tbp,
Tbpl1, Tbr1, Tbrg1, Tbrg4, Tbx15, Tbx18, Tbx19, Tbx2, Tbx20, Tbx3, Tbx4, Tbx5, Tbxas1, Tcaim, Tcam1, Tcea1, Tcea2, Tceal9, Tceanc, Tceanc2, Tcerg1, Tcf12, Tcf15, Tcf19, Tcf24,
Tcf25, Tcf3, Tcf4, Tcf7, Tcf7l2, Tchp, Tcirg1, Tcn2, Tcof1, Tcp1, Tcp11, Tcp11l1, Tcta, Tcte2, Tctn1, Tctn3, Tdg, Tdp1, Tdp2, Tdrd3, Tdrd5, Tdrd7, Tdrd9, Tdrkh, Tdrp,
Tead3, Tec, Tecpr1, Tecpr2, Tecr, Tedc1, Tedc2, Teddm2, Tef, Tefm, Tekt2, Telo2, Ten1, Tenm3, Tenm4, Tent2, Tent4a, Tent4b, Tent5a, Tent5b, Tent5d, Tep1, Tepsin, Terb1, Terf1,
Terf2, Terf2ip, Tert, Tes, Tesk1, Tesk2, Tesmin, Tespa1, Tet2, Tet3, Tex10, Tex101, Tex12, Tex14, Tex19.1, Tex2, Tex22, Tex26, Tex261, Tex264, Tex30, Tex9, Tfam, Tfap4, Tfb1m,
Tfb2m, Tfcp2, Tfdp1, Tfdp2, Tfe3, Tfeb, Tfg, Tfip11, Tfpi2, Tfpt, Tfr2, Tfrc, Tg, Tgds, Tgfb1, Tgfb3, Tgfbi, Tgfbr1, Tgfbr2, Tgfbr3, Tgfbr3l, Tgfbrap1, Tgif1, Tgif2, Tgm1,
Tgm2, Tgs1, Tgtp1, Tgtp2, Th, Tha1, Thada, Thap1, Thap11, Thap12, Thap2, Thap3, Thap4, Thap7, Thbs3, Them4, Them7, Themis, Themis2, Thg1l, Thnsl1, Thoc1, Thoc2, Thoc2l, Thoc3,
Thoc6, Thoc7, Thop1, Thra, Thrap3, Thrb, Thsd1, Thsd7a, Thsd7b, Thumpd1, Thumpd2, Thumpd3, Thyn1, Tia1, Tial1, Tiam1, Tiam2, Ticam2, Ticrr, Tie1, Tifa, Tigar, Tigd2, Tigd3, Tigd5,
Timcc, Timeless, Timm10, Timm10b, Timm17a, Timm17b, Timm21, Timm22, Timm23, Timm44, Timm50, Timm8a1, Timm8b, Timm9, Timmdc1, Timp2, Tinagl1, Tinf2, Tiparp, Tipin, Tiprl, Tirap, Tjap1, Tjp2, Tk1,
Tk2, Tkt, Tlcd1, Tlcd2, Tlcd3a, Tldc2, Tle1, Tle2, Tle3, Tle4, Tle5, Tle6, Tlk1, Tlk2, Tln1, Tlnrd1, Tlr4, Tm2d1, Tm2d2, Tm2d3, Tm6sf1, Tm6sf2, Tm7sf2, Tm7sf3, Tm9sf1,
Tm9sf2, Tm9sf3, Tm9sf4, Tma16, Tma7, Tmbim1, Tmbim4, Tmbim6, Tmc4, Tmc6, Tmc7, Tmc8, Tmcc1, Tmcc2, Tmcc3, Tmco1, Tmco6, Tmed1, Tmed10, Tmed2, Tmed3, Tmed4, Tmed5, Tmed7, Tmed8,
Tmed9, Tmeff1, Tmeff2, Tmem101, Tmem106b, Tmem106c, Tmem107, Tmem109, Tmem11, Tmem115, Tmem116, Tmem119, Tmem120a, Tmem120b, Tmem121b, Tmem123, Tmem126a, Tmem126b, Tmem127, Tmem128, Tmem129, Tmem131, Tmem131l, Tmem132b, Tmem132c,
Tmem135, Tmem138, Tmem143, Tmem144, Tmem145, Tmem147, Tmem14a, Tmem14c, Tmem150a, Tmem150c, Tmem151b, Tmem154, Tmem156, Tmem158, Tmem161a, Tmem161b, Tmem163, Tmem164, Tmem165, Tmem167, Tmem167b, Tmem168, Tmem169, Tmem170, Tmem170b,
Tmem175, Tmem176a, Tmem176b, Tmem177, Tmem179b, Tmem18, Tmem183a, Tmem184b, Tmem184c, Tmem185a, Tmem185b, Tmem186, Tmem19, Tmem191, Tmem192, Tmem198, Tmem198b, Tmem201, Tmem203, Tmem204, Tmem205, Tmem208, Tmem209, Tmem214, Tmem216,
Tmem217, Tmem218, Tmem219, Tmem220, Tmem222, Tmem223, Tmem229b, Tmem230, Tmem234, Tmem237, Tmem240, Tmem242, Tmem243, Tmem245, Tmem247, Tmem248, Tmem25, Tmem256, Tmem258, Tmem259, Tmem260, Tmem263, Tmem266, Tmem267, Tmem268,
Tmem271rt, Tmem273, Tmem275, Tmem33, Tmem35b, Tmem38a, Tmem38b, Tmem39a, Tmem39b, Tmem40, Tmem41a, Tmem41b, Tmem42, Tmem43, Tmem44, Tmem45a, Tmem50a, Tmem50b, Tmem53, Tmem54, Tmem59, Tmem59l, Tmem60, Tmem62, Tmem63a,
Tmem63b, Tmem64, Tmem65, Tmem67, Tmem68, Tmem69, Tmem70, Tmem72, Tmem79, Tmem80, Tmem82, Tmem86a, Tmem86b, Tmem87a, Tmem87b, Tmem8b, Tmem9, Tmem91, Tmem94, Tmem97, Tmem9b, Tmf1, Tmie, Tmod1, Tmod2,
Tmod3, Tmpo, Tmppe, Tmprss12, Tmsb10, Tmsb4x, Tmt1a, Tmtc1, Tmtc2, Tmtc3, Tmtc4, Tmub1, Tmub2, Tmx1, Tmx2, Tmx3, Tmx4, Tnf, Tnfaip1, Tnfaip2, Tnfaip3, Tnfaip8, Tnfaip8l1, Tnfaip8l2, Tnfrsf11a,
Tnfrsf12a, Tnfrsf13b, Tnfrsf13c, Tnfrsf18, Tnfrsf21, Tnfrsf22, Tnfrsf4, Tnfrsf8, Tnfrsf9, Tnfsf12, Tnfsf13b, Tnfsf18, Tnfsf9, Tnfsfm13, Tnik, Tnip1, Tnip2, Tnip3, Tnk2, Tnks, Tnks2, Tnn, Tnni1, Tnni3, Tnnt1,
Tnnt3, Tnpo1, Tnpo2, Tnpo3, Tnrc18, Tnrc6b, Tnrc6c, Tns1, Tns2, Tns3, Tns4, Tob1, Tob2, Toe1, Togaram1, Tollip, Tom1, Tom1l1, Tom1l2, Tomm20, Tomm20l, Tomm22, Tomm34, Tomm40, Tomm40l,
Tomm5, Tomm6, Tomm7, Tomm70a, Top1, Top1mt, Top2a, Top2b, Top3a, Top3b, Top6bl, Topaz1, Topbp1, Topors, Tor1a, Tor1aip1, Tor1aip2, Tor1b, Tor2a, Tor3a, Tor4a, Tox, Tox2, Tox4, Tpcn1,
Tpcn2, Tpd52l2, Tpgs1, Tpgs2, Tph1, Tpi1, Tpk1, Tpm1, Tpm2, Tpm3, Tpm4, Tpp2, Tppp, Tppp3, Tpr, Tpra1, Tprg1l, Tprkb, Tprn, Tpsg1, Tpst1, Tpst2, Tpt1, Tpx2, Tra2a,
Tra2b, Trabd, Trabd2b, Tradd, Traf1, Traf2, Traf3, Traf3ip2, Traf3ip3, Traf4, Traf5, Traf6, Traf7, Trafd1, Traip, Traj53, Trak2, Tram1, Tram2, Trank1, Trap1, Trappc1, Trappc10, Trappc11, Trappc12,
Trappc13, Trappc14, Trappc2, Trappc2b, Trappc2l, Trappc3, Trappc3l, Trappc4, Trappc6a, Trappc6b, Trappc8, Trappc9, Trav13-5, Trbc1, Trbj1-1, Trbj1-2, Trbj2-1, Trbv1, Trbv12-2, Trdmt1, Treml1, Treml6, Trex1, Trf, Triap1,
Trib1, Trib2, Trib3, Trim11, Trim13, Trim14, Trim15, Trim16, Trim17, Trim2, Trim23, Trim24, Trim25, Trim26, Trim27, Trim28, Trim3, Trim30a, Trim30b, Trim32, Trim34a, Trim35, Trim36, Trim37, Trim39,
Trim41, Trim44, Trim45, Trim46, Trim47, Trim56, Trim59, Trim62, Trim65, Trim68, Trim7, Trim71, Trim8, Trim9, Trio, Triobp, Trip10, Trip11, Trip12, Trip13, Trip4, Trir, Trit1, Trmo, Trmt1,
Trmt10a, Trmt10b, Trmt10c, Trmt11, Trmt112, Trmt13, Trmt1l, Trmt2a, Trmt2b, Trmt44, Trmt5, Trmt6, Trmt61a, Trmu, Trnau1ap, Trnp1, Trnt1, Troap, Trp53, Trp53bp1, Trp53bp2, Trp53i13, Trp53inp1, Trp53inp2, Trp53rka,
Trp53rkb, Trp53tg5, Trp73, Trpc3, Trpc4ap, Trpc7, Trpm1, Trpm2, Trpm3, Trpm4, Trpm5, Trpm7, Trpm8, Trps1, Trpt1, Trpv1, Trpv2, Trpv4, Trrap, Trub1, Trub2, Tsacc, Tsc1, Tsc2, Tsc22d1,
Tsc22d2, Tsc22d3, Tsc22d4, Tsen15, Tsen2, Tsen34, Tsen54, Tsfm, Tsg101, Tsga10, Tsga10ip, Tshz2, Tsks, Tsku, Tsn, Tsnax, Tsnaxip1, Tspan13, Tspan14, Tspan18, Tspan3, Tspan32, Tspan33, Tspan4, Tspan5,
Tspan7, Tspan9, Tspo, Tspo2, Tspoap1, Tspyl1, Tspyl2, Tsr1, Tsr2, Tsr3, Tssc4, Tssk3, Tssk6, Tst, Tstd1, Tstd2, Tstd3, Ttbk2, Ttc1, Ttc13, Ttc14, Ttc16, Ttc17, Ttc19, Ttc21a,
Ttc21b, Ttc27, Ttc28, Ttc3, Ttc33, Ttc34, Ttc38, Ttc39a, Ttc39b, Ttc39c, Ttc39d, Ttc4, Ttc41, Ttc7, Ttc7b, Ttc8, Ttc9, Ttc9c, Ttf1, Ttf2, Tti1, Tti2, Ttk, Ttl, Ttll1,
Ttll10, Ttll11, Ttll12, Ttll13, Ttll4, Ttll5, Ttll6, Ttll8, Ttll9, Ttpal, Ttyh2, Ttyh3, Tub, Tuba1a, Tuba1b, Tuba1c, Tuba3a, Tuba4a, Tuba8, Tubb2a, Tubb2b, Tubb3, Tubb4b, Tubb5, Tubb6,
Tubd1, Tube1, Tubg1, Tubg2, Tubgcp2, Tubgcp3, Tubgcp4, Tubgcp5, Tubgcp6, Tufm, Tuft1, Tulp1, Tulp3, Tulp4, Tunar, Tusc1, Tusc2, Tusc3, Tut1, Tut4, Tut7, Tvp23b, Twf1, Twf2, Twnk,
Twsg1, Txlna, Txlnb, Txlng, Txn1, Txn2, Txndc11, Txndc12, Txndc15, Txndc16, Txndc17, Txndc5, Txndc9, Txnip, Txnl1, Txnl4a, Txnl4b, Txnrd1, Txnrd2, Txnrd3, Tyms, Tyro3, Tyrobp, Tysnd1, Tyw1,
Tyw2, Tyw3, Tyw5, Tzmp1, U2af1, U2af1l4, U2af2, U2surp, Uap1, Uap1l1, Uba1, Uba2, Uba3, Uba5, Uba52, Uba6, Uba7, Ubac1, Ubac2, Ubald1, Ubald2, Ubap1, Ubap2, Ubap2l, Ubash3a,
Ubash3b, Ubb, Ubc, Ube2a, Ube2b, Ube2c, Ube2d1, Ube2d2a, Ube2d3, Ube2e1, Ube2e2, Ube2e3, Ube2f, Ube2g1, Ube2g2, Ube2i, Ube2j1, Ube2j2, Ube2k, Ube2l3, Ube2m, Ube2n, Ube2o, Ube2q1, Ube2q2,
Ube2ql1, Ube2r2, Ube2s, Ube2t, Ube2v1, Ube2v2, Ube2w, Ube2z, Ube3a, Ube3b, Ube3c, Ube3d, Ube4a, Ube4b, Ubfd1, Ubiad1, Ubl3, Ubl4a, Ubl5, Ubl7, Ublcp1, Ubn1, Ubn2, Ubox5, Ubp1,
Ubqln1, Ubqln2, Ubqln4, Ubqln5, Ubr1, Ubr2, Ubr3, Ubr4, Ubr5, Ubr7, Ubtd1, Ubtd2, Ubxn1, Ubxn10, Ubxn11, Ubxn2a, Ubxn2b, Ubxn4, Ubxn6, Ubxn7, Ubxn8, Uchl1, Uchl3, Uchl5, Uck1,
Uck2, Uckl1, Ucn2, Ucp2, Uevld, Ufc1, Ufd1, Ufl1, Ufm1, Ufsp1, Ufsp2, Ugcg, Ugdh, Uggt1, Uggt2, Ugp2, Ugt1a6a, Uhmk1, Uhrf1, Uhrf2, Uimc1, Ulbp1, Ulk1, Ulk2, Ulk3,
Ulk4, Umad1, Umodl1, Umps, Unc119, Unc119b, Unc13a, Unc13d, Unc45a, Unc50, Unc5a, Unc5cl, Unc5d, Unc79, Unc80, Unc93b1, Ung, Unk, Unkl, Upb1, Upf1, Upf2, Upf3a, Upf3b, Upp1,
Upp2, Uprt, Uqcc1, Uqcc2, Uqcc3, Uqcc4, Uqcc5, Uqcc6, Uqcr10, Uqcr11, Uqcrb, Uqcrc1, Uqcrc2, Uqcrfs1, Uqcrh, Uqcrq, Urah, Urb1, Urb2, Urgcp, Uri1, Urm1, Urod, Uros, Usb1,
Use1, Usf1, Usf2, Usf3, Ush1c, Ush1g, Uso1, Usp1, Usp10, Usp11, Usp12, Usp13, Usp14, Usp15, Usp16, Usp18, Usp19, Usp2, Usp20, Usp21, Usp22, Usp24, Usp25, Usp27x, Usp28,
Usp29, Usp3, Usp30, Usp31, Usp32, Usp33, Usp34, Usp35, Usp36, Usp37, Usp38, Usp39, Usp4, Usp40, Usp42, Usp43, Usp45, Usp46, Usp47, Usp48, Usp49, Usp5, Usp53, Usp54, Usp6nl,
Usp8, Usp9x, Uspl1, Ust, Utp11, Utp14a, Utp14b, Utp15, Utp18, Utp20, Utp23, Utp25, Utp3, Utp4, Utp6, Uty, Uvrag, Uvssa, Uxs1, Uxt, Vac14, Vamp1, Vamp2, Vamp3, Vamp4,
Vamp5, Vamp8, Vangl2, Vapa, Vapb, Vars1, Vars2, Vash1, Vash2, Vasp, Vav1, Vav2, Vav3, Vax2, Vbp1, Vcf1, Vcl, Vcp, Vcpip1, Vcpkmt, Vdac1, Vdac2, Vdac3, Vdr, Vegfa,
Vegfb, Vegfc, Vegfd, Vezf1, Vezt, Vgf, Vgll4, Vhl, Vil1, Vim, Vipas39, Vipr1, Vipr2, Virma, Vkorc1, Vkorc1l1, Vldlr, Vma12, Vma21, Vma22, Vmac, Vmn1r4, Vmp1, Vopp1, Vpreb1a,
Vps11, Vps13a, Vps13b, Vps13c, Vps13d, Vps16, Vps18, Vps25, Vps26a, Vps26b, Vps26c, Vps28, Vps29, Vps33a, Vps33b, Vps35, Vps35l, Vps36, Vps37a, Vps37b, Vps37c, Vps37d, Vps39, Vps41, Vps45,
Vps4a, Vps4b, Vps50, Vps51, Vps52, Vps53, Vps54, Vps72, Vps8, Vps9d1, Vrk1, Vrk2, Vrk3, Vsig10, Vsig8, Vsir, Vstm2a, Vstm2b, Vta1, Vti1a, Vti1b, Vwa1, Vwa2, Vwa3a, Vwa3b,
Vwa5b2, Vwa7, Vwa8, Vwc2, Vwde, Wac, Wapl, Wars1, Wars2, Was, Wasf1, Wasf2, Washc1, Washc2, Washc3, Washc4, Washc5, Wasl, Wbp1, Wbp11, Wbp1l, Wbp2, Wbp4, Wdfy1, Wdfy2,
Wdfy3, Wdfy4, Wdhd1, Wdpcp, Wdr1, Wdr11, Wdr12, Wdr13, Wdr17, Wdr18, Wdr19, Wdr24, Wdr25, Wdr26, Wdr3, Wdr31, Wdr33, Wdr35, Wdr36, Wdr37, Wdr38, Wdr4, Wdr41, Wdr43, Wdr44,
Wdr45, Wdr45b, Wdr46, Wdr47, Wdr48, Wdr5, Wdr53, Wdr55, Wdr59, Wdr5b, Wdr6, Wdr62, Wdr7, Wdr70, Wdr73, Wdr74, Wdr75, Wdr76, Wdr77, Wdr81, Wdr82, Wdr83, Wdr83os, Wdr89, Wdr90,
Wdr91, Wdr93, Wdr95, Wdsub1, Wdtc1, Wee1, Wfdc1, Wfdc13, Wfdc2, Wfdc3, Wfikkn2, Wfs1, Whamm, Whr1, Whrn, Wif1, Wipf1, Wipf2, Wipf3, Wipi1, Wipi2, Wiz, Wls, Wnk1, Wnk2,
Wnk4, Wnt1, Wnt11, Wnt2, Wnt4, Wnt5a, Wnt7a, Wnt9a, Wrap53, Wrap73, Wrn, Wrnip1, Wsb1, Wscd1, Wtap, Wwc2, Wwox, Wwp1, Wwp2, Wwtr1, Xab2, Xaf1, Xbp1, Xiap, Xk,
Xkr4, Xkr5, Xkr6, Xkr8, Xndc1, Xntrpc, Xpa, Xpc, Xpnpep1, Xpnpep3, Xpo1, Xpo4, Xpo5, Xpo6, Xpo7, Xpot, Xpr1, Xrcc1, Xrcc2, Xrcc3, Xrcc4, Xrcc5, Xrcc6, Xrn1, Xrn2,
Xrra1, Xtbd1, Xxylt1, Xylt1, Xylt2, Yae1d1, Yaf2, Yap1, Yars1, Yars2, Ybx1, Ybx2, Ybx3, Ydjc, Yeats2, Yeats4, Yes1, Yif1a, Yif1b, Yipf1, Yipf2, Yipf3, Yipf4, Yipf5, Yipf6,
Yjefn3, Yju2, Yju2b, Ykt6, Ylpm1, Yme1l1, Yod1, Ypel1, Ypel3, Ypel5, Yrdc, Ythdc1, Ythdf1, Ythdf2, Ythdf3, Ywhab, Ywhae, Ywhag, Ywhah, Ywhaq, Ywhaz, Yy1, Yy2, Zap70, Zar1,
Zbed3, Zbed4, Zbed6, Zbp1, Zbtb1, Zbtb10, Zbtb11, Zbtb12, Zbtb14, Zbtb16, Zbtb17, Zbtb18, Zbtb2, Zbtb20, Zbtb21, Zbtb22, Zbtb24, Zbtb25, Zbtb26, Zbtb3, Zbtb32, Zbtb33, Zbtb34, Zbtb35, Zbtb37,
Zbtb38, Zbtb39, Zbtb4, Zbtb40, Zbtb41, Zbtb42, Zbtb43, Zbtb44, Zbtb45, Zbtb46, Zbtb47, Zbtb48, Zbtb49, Zbtb5, Zbtb6, Zbtb7a, Zbtb7b, Zbtb7c, Zbtb8os, Zbtb9, Zc2hc1a, Zc3h10, Zc3h11a, Zc3h12a, Zc3h12c,
Zc3h12d, Zc3h13, Zc3h14, Zc3h15, Zc3h18, Zc3h3, Zc3h4, Zc3h6, Zc3h7a, Zc3h8, Zc3hav1, Zc3hav1l, Zc3hc1, Zcchc10, Zcchc17, Zcchc2, Zcchc24, Zcchc4, Zcchc7, Zcchc8, Zcchc9, Zcrb1, Zcwpw1, Zdbf2, Zdhhc12,
Zdhhc13, Zdhhc14, Zdhhc15, Zdhhc16, Zdhhc17, Zdhhc18, Zdhhc2, Zdhhc20, Zdhhc21, Zdhhc24, Zdhhc3, Zdhhc4, Zdhhc5, Zdhhc6, Zdhhc7, Zdhhc8, Zdhhc9, Zeb1, Zeb2, Zer1, Zfand1, Zfand2a, Zfand2b, Zfand3, Zfand4,
Zfand5, Zfas1, Zfat, Zfc3h1, Zfhx2, Zfp1, Zfp1006, Zfp101, Zfp105, Zfp106, Zfp109, Zfp11, Zfp110, Zfp113, Zfp119a, Zfp119b, Zfp12, Zfp120, Zfp128, Zfp13, Zfp141, Zfp142, Zfp143, Zfp146, Zfp148,
Zfp157, Zfp160, Zfp169, Zfp174, Zfp180, Zfp182, Zfp184, Zfp185, Zfp189, Zfp202, Zfp207, Zfp213, Zfp217, Zfp219, Zfp229, Zfp235, Zfp236, Zfp239, Zfp24, Zfp248, Zfp251, Zfp26, Zfp260, Zfp263, Zfp266,
Zfp267, Zfp27, Zfp275, Zfp276, Zfp277, Zfp28, Zfp280b, Zfp280c, Zfp280d, Zfp281, Zfp282, Zfp286, Zfp292, Zfp296, Zfp30, Zfp316, Zfp318, Zfp319, Zfp322a, Zfp324, Zfp326, Zfp329, Zfp335, Zfp341, Zfp346,
Zfp35, Zfp354a, Zfp354b, Zfp358, Zfp36, Zfp362, Zfp367, Zfp369, Zfp36l1, Zfp36l2, Zfp382, Zfp383, Zfp384, Zfp385a, Zfp385b, Zfp385c, Zfp386, Zfp39, Zfp395, Zfp397, Zfp398, Zfp40, Zfp407, Zfp408, Zfp41,
Zfp410, Zfp414, Zfp418, Zfp420, Zfp422, Zfp423, Zfp426, Zfp429, Zfp438, Zfp444, Zfp446, Zfp449, Zfp451, Zfp455, Zfp457, Zfp458, Zfp46, Zfp462, Zfp467, Zfp472, Zfp473, Zfp493, Zfp507, Zfp51, Zfp511,
Zfp512, Zfp512b, Zfp513, Zfp518a, Zfp518b, Zfp521, Zfp523, Zfp524, Zfp526, Zfp532, Zfp54, Zfp551, Zfp553, Zfp558, Zfp560, Zfp563, Zfp566, Zfp568, Zfp57, Zfp574, Zfp579, Zfp58, Zfp580, Zfp583, Zfp592,
Zfp593, Zfp595, Zfp597, Zfp598, Zfp599, Zfp60, Zfp605, Zfp606, Zfp607b, Zfp609, Zfp61, Zfp612, Zfp617, Zfp62, Zfp622, Zfp623, Zfp628, Zfp629, Zfp637, Zfp638, Zfp639, Zfp64, Zfp641, Zfp644, Zfp646,
Zfp65, Zfp652, Zfp653, Zfp655, Zfp658, Zfp661, Zfp664, Zfp667, Zfp668, Zfp672, Zfp68, Zfp687, Zfp688, Zfp689, Zfp69, Zfp691, Zfp692, Zfp696, Zfp697, Zfp7, Zfp703, Zfp704, Zfp706, Zfp707, Zfp708,
Zfp710, Zfp712, Zfp715, Zfp719, Zfp729a, Zfp738, Zfp740, Zfp746, Zfp747, Zfp748, Zfp750, Zfp758, Zfp759, Zfp760, Zfp763, Zfp764, Zfp764l1, Zfp768, Zfp770, Zfp771, Zfp777, Zfp784, Zfp786, Zfp787, Zfp788,
Zfp790, Zfp791, Zfp799, Zfp800, Zfp808, Zfp809, Zfp810, Zfp819, Zfp82, Zfp820, Zfp821, Zfp825, Zfp827, Zfp830, Zfp831, Zfp839, Zfp84, Zfp846, Zfp850, Zfp865, Zfp866, Zfp868, Zfp87, Zfp871, Zfp882,
Zfp9, Zfp90, Zfp91, Zfp93, Zfp932, Zfp933, Zfp935, Zfp938, Zfp94, Zfp940, Zfp942, Zfp943, Zfp944, Zfp945, Zfp946, Zfp947, Zfp948, Zfp950, Zfp952, Zfp953, Zfp954, Zfp956, Zfp958, Zfp959, Zfp961,
Zfp963, Zfp975, Zfp976, Zfp994, Zfp995, Zfpl1, Zfpm1, Zfpm2, Zfr, Zfr2, Zfx, Zfyve1, Zfyve16, Zfyve19, Zfyve21, Zfyve26, Zfyve27, Zfyve28, Zfyve9, Zgpat, Zgrf1, Zhx1, Zhx2, Zhx3, Zic4,
Zik1, Zim1, Zkscan1, Zkscan14, Zkscan16, Zkscan17, Zkscan3, Zkscan5, Zkscan6, Zkscan8, Zmat1, Zmat2, Zmat3, Zmat5, Zmiz1, Zmiz2, Zmpste24, Zmym1, Zmym3, Zmym4, Zmym5, Zmym6, Zmynd11, Zmynd12, Zmynd15,
Zmynd19, Zmynd8, Znfx1, Zng1, Znhit1, Znhit2, Znhit3, Znhit6, Znrd2, Znrf1, Znrf2, Znrf3, Zpbp2, Zpr1, Zranb1, Zranb2, Zranb3, Zrsr2, Zscan12, Zscan2, Zscan20, Zscan21, Zscan22, Zscan25, Zscan26,
Zscan29, Zscan5b, Zswim1, Zswim3, Zswim4, Zswim5, Zswim6, Zswim7, Zswim8, Zswim9, Zup1, Zw10, Zwilch, Zwint, Zxdc, Zyg11a, Zyg11b, Zyx, Zzef1, Zzz3
